# platelet-type bleeding disorder 20

Organism: Homo sapiens
Source: GenCC gene-disease validity submissions

Genes (1):
- SLFN14 (schlafen family member 14): moderate (autosomal dominant, Ambry Genetics); moderate (autosomal dominant, ClinGen) PMID:25996083 PMID:26280575; strong (autosomal dominant, Labcorp Genetics (formerly Invitae)) PMID:26280575 PMID:26769223; supportive (autosomal dominant, Orphanet) PMID:26280575; 1 more

Identifier: MONDO:0014830
